Organism: Homo sapiens
Source: Enrichr library ProteomicsDB 2020
Set type: proteins with high abundance in a cell line or tissue by mass spectrometry
Resource: https://www.proteomicsdb.org/

Genes (420):
ABCB1, ACAA2, ACAT1, ACBD5, ACP6, ACYP1, ADAM9, ADI1, AEBP2, AGAP1, AGMAT, AGPS, AGR2, AHDC1, AHSA1, AKAP10, AKAP9, ALDH3A1, ALDH6A1, ALKBH1, AMMECR1, ANAPC13, ANKRD10, ANKRD22, AP3M2,
ARF4, ARHGAP32, ARHGAP35, ARHGAP5, ARHGEF16, ARK2N, ARRDC1, ASRGL1, ASXL2, ATG16L1, ATG2A, ATP8B1, AXIN1, BKGD, BMP2K, BSCL2, BTD, BTN2A1, C9orf40, CA8, CADPS2, CAMSAP3, CANT1, CAPN5, CBFA2T2,
CCND1, CCNL2, CCPG1, CDC42BPG, CDC42EP1, CDH17, CDK8, CDKN2C, CDR2L, CHAF1B, CIRSR, CISD3, CLDN7, CLNS1A, CMTM4, CNNM4, CNPY2, COA5, COG2, CORO1B, COX4I1, COXFA4L3, CSPP1, CTNND1, DCAF16,
DCAF5, DCP1A, DDAH1, DDX49, DFFB, DHRS3, DHX40, DLAT, DPP4, DSC3, DTD2, DTWD1, ECT2, EFNB2, EHHADH, EI24, ELAPOR1, ELF3, EPB41L4B, EPC1, EPCAM, EPHB2, EPHB3, EPN2, ERCC6,
ERGIC1, ERGIC2, ETHE1, EXD2, EXOC6, EXPH5, FAAH, FAIM, FANCA, FAT1, FCER1G, FCHO2, FDX1, FER, FITM2, FKBP2, FOXJ2, FOXP1, FRK, FUT4, FXYD3, GABARAP, GALK1, GALNT12, GALNT5,
GCC2, GCFC2, GET1, GFPT1, GLOD4, GMDS, GMNN, GOLGA4, GOLGA5, GOLIM4, GPA33, GPI, GPSM2, GSR, GSTP1, GTF2IRD1, HAPLN1, HEPH, HEXIM2, HID1, HJURP, HLCS, HMBOX1, HMGB2, HOOK1,
HOOK2, HSD17B2, HSP90B1, HYOU1, ICA1, IDH1, IFT20, ING3, IRF2BP2, IRS2, ITFG1, ITGB6, ITGB8, ITPR3, IVNS1ABP, KATNAL2, KCTD3, KCTD9, KDM6A, KIAA1586, KIAA1671, KIAA2013, KIF13B, KIF1C, KIF20A,
KIF22, KIF4A, KLC2, KLF5, KRT20, KRTCAP3, LARP6, LATS1, LGALS3, LGALS3BP, LIAS, LIN54, LMBRD1, LRRC42, LYST, MAML1, MANSC1, MAP3K6, MAP7, MARS2, MARVELD3, MAT2B, MBOAT2, MCTP2, MED25,
MED7, MELK, MICAL3, MIER3, MRM1, MRPL16, MST1R, MT-ND6, MTHFD1, MUC13, MYO5B, MYO5C, MZT2B, NAA38, NANS, NARF, NDEL1, NDFIP2, NEBL, NECAP1, NEO1, NHERF2, NHLRC2, NR2F2, NR2F6,
NT5DC3, NUCB2, NUSAP1, NXT1, OIP5, OSBP, PADI2, PAFAH1B2, PAFAH2, PAIP2B, PAK4, PAPSS2, PATL1, PCBD1, PCSK9, PDCD4, PDE4D, PDE4DIP, PDIA4, PDSS2, PDXDC1, PEBP1, PEX1, PEX13, PEX26,
PEX6, PHC3, PHF12, PHF21A, PI4KA, PICK1, PIGG, PIGQ, PKIB, PKN2, PKP2, PLBD1, PLCL2, PLEK2, PLS1, PLXNA2, PMS2P11, PNMA1, POF1B, POLE, POLE4, POLI, POLR1H, PPDPF, PPM1L,
PPP1R13B, PPP1R1B, PRC1, PSMC3IP, PTAR1, PTPRE, QPCT, RAB2A, RABIF, RAD51, RAD51AP1, RALGPS2, RAP1GAP, RAVER2, RBFA, RBM47, RDH10, REST, RGL2, RNF220, ROBO1, RPAP2, RPL13, RPL22L1, RPL26,
RPS4X, RPS6KA1, RUNDC1, RXRB, S100A14, S100A16, S100P, SAC3D1, SACK1B, SACK1G, SACK1H, SAP30L, SAPCD2, SARAF, SDC1, SDCBP, SDF4, SEC24B, SEC61B, SEL1L3, SENP6, SERPINB1, SERPINB6, SF3B5, SHMT1,
SHMT2, SIDT2, SIK2, SIL1, SIRT6, SKP2, SLC12A2, SLC17A5, SLC30A5, SLC30A6, SLC35A1, SLC35B1, SLC38A10, SLC39A8, SLC44A1, SLFN11, SMAD1, SNX13, SORD, SOX9, SPA17, SPICE1, SPPL2B, SPRYD7, SPTLC2,
SREBF2, SSH3, ST14, ST3GAL4, ST7, STARD13, STARD3, STIM2, STXBP5, SUMO2, SUMO3, SYTL2, TACC2, TADA1, TANC1, TBL1XR1, TBX3, TCEA3, TEX2, TGFBR1, THAP12, TLE1, TMED4, TMEM102, TMEM106B,
TMEM120A, TMEM128, TMEM168, TMX1, TOPBP1, TPCN1, TPD52, TPD52L1, TPRN, TRAM2, TRERF1, TRIM2, TRIP11, TRMT13, TRNAU1AP, TSLIG3C, TSPAN1, TSPAN13, TSPAN15, TSPAN3, TSPAN8, TTC19, TTC38, TXNDC12, TXNDC17,
TXNDC5, UBE2A, UBE2J2, UNC13B, USP40, VPS13B, WDR20, WDR45B, WRAP73, YBEY, YIF1A, ZBTB2, ZDHHC20, ZFC3H1, ZFP91, ZFYVE21, ZNF703, ZNF740, ZNF770, ZNF773

Set: Colon HDC-9 PDB:200100 HDC-9 CRC65
